Pi4kb
Mus musculus, miEAA, miRTarBase mature

microRNAs (2):
mmu-miR-34b-5p, mmu-miR-758-3p
